Compounds and their targets, DGIdb
Organism: Homo sapiens

PMID29649907-Compound-5: NR1H4 (TTD)
PMID29649907-Compound-9: NR1H4 (TTD)
PMID30259754-Compound-INT-767: NR1H4 (TTD)
APOMINE: NR1H4 (TTD)
PMID29649907-Compound-1: NR1H4 (TTD)
PMID29649907-Compound-13: NR1H4 (TTD)
PMID29649907-Compound-23: NR1H4 (TTD)
PMID29649907-Compound-26: NR1H4 (TTD)
PMID29649907-Compound-27: NR1H4 (TTD)
PMID29649907-Compound-28: NR1H4 (TTD)
PMID29649907-Compound-34: NR1H4 (TTD)
PMID29649907-Compound-35: NR1H4 (TTD)
PMID29649907-Compound-37: NR1H4 (TTD)
PMID30259754-Compound-Px-102: NR1H4 (TTD)
PMID30259754-Compound-pyrrole[2,3-d]azepines: NR1H4 (TTD)
Bevacizumab + Trastuzumab: NR1H4 (TTD); ERBB2 (TTD); VEGFA (TTD)
PMID29649907-Compound-8: NR1H4 (TTD); GPBAR1 (TTD)
PMID29649907-Compound-INT767: NR1H4 (TTD); GPBAR1 (TTD)
PX-102: NR1H4 (agonist; ChEMBL)
TERN-101: NR1H4 (agonist; ChEMBL)
OBETICHOLIC ACID: NR1H4 (agonist; ChEMBL, DTC, GuideToPharmacology, TTD, TdgClinicalTrial)
CILOFEXOR: NR1H4 (agonist; ChEMBL, GuideToPharmacology)
NIDUFEXOR: NR1H4 (agonist; ChEMBL, GuideToPharmacology)
TROPIFEXOR: NR1H4 (agonist; ChEMBL, GuideToPharmacology, TTD)
TUROFEXORATE ISOPROPYL: NR1H4 (agonist; ChEMBL, TTD)
FEXARAMINE: NR1H4 (agonist; GuideToPharmacology)
BMS-986318: NR1H4 (agonist; GuideToPharmacology)
BMS-986339: NR1H4 (agonist; GuideToPharmacology)
HPG1860: NR1H4 (agonist; GuideToPharmacology)
GW4064: NR1H4 (agonist; GuideToPharmacology)
22R-HYDROXYCHOLESTEROL: NR1H4 (agonist; GuideToPharmacology); NR1H3 (agonist; GuideToPharmacology); NR1H2 (agonist; GuideToPharmacology)
COMPOUND 25 [PMID: 32687365]: NR1H4 (agonist; GuideToPharmacology); PPARD (agonist; GuideToPharmacology)
COMPOUND 3F [FESTA ET AL., 2019]: NR1H4 (inhibitor; GuideToPharmacology)
THEONELLASTEROL H: NR1I2 (DTC)
SOLOMONSTEROL A: NR1I2 (DTC)
RIFAXIMIN: NR1I2 (DTC)
THEONELLASTEROL D: NR1I2 (DTC)
SOLOMONSTEROL B: NR1I2 (DTC)
MENATETRENONE: NR1I2 (DTC)
CONICASTEROL E: NR1I2 (DTC); NR1H4 (DTC)
